Gene list: Dengue virus 1 RNA-dependent RNA polymerase NS5 (gene: flavivirus polyprotein)
Species: Homo sapiens
Database: Enrichr library Virus-Host PPI P-HIPSTer 2020
Set type: human proteins that interact, or are predicted to interact, with a virus or viral protein
Resource: http://phipster.org/

Genes (16):
- EP300 (EP300 lysine acetyltransferase)
- YWHAG (tyrosine 3-monooxygenase/tryptophan 5-monooxygenase activation protein gamma)
- APP (amyloid beta precursor protein)
- SFN (stratifin)
- B2M (beta-2-microglobulin)
- GRB2 (growth factor receptor bound protein 2)
- YWHAH (tyrosine 3-monooxygenase/tryptophan 5-monooxygenase activation protein eta)
- COQ7 (coenzyme Q7, hydroxylase)
- YWHAE (tyrosine 3-monooxygenase/tryptophan 5-monooxygenase activation protein epsilon)
- YWHAQ (tyrosine 3-monooxygenase/tryptophan 5-monooxygenase activation protein theta)
- SPTAN1 (spectrin alpha, non-erythrocytic 1)
- YWHAZ (tyrosine 3-monooxygenase/tryptophan 5-monooxygenase activation protein zeta)
- STAT1 (signal transducer and activator of transcription 1)
- CDK2 (cyclin dependent kinase 2)
- YWHAB (tyrosine 3-monooxygenase/tryptophan 5-monooxygenase activation protein beta)
- BRCA1 (BRCA1 DNA repair associated)
